GO term: positive regulation of protein refolding
Species: Gallus gallus
Database: Gene Ontology annotations
Description: Any process that activates or increases the frequency, rate or extent of protein refolding.
Identifier: GO:1904592
Synonyms: up regulation of protein refolding; up-regulation of protein refolding; upregulation of protein refolding
Parent terms: is a regulation of protein refolding; is a positive regulation of protein folding
Regulates: positively regulates protein refolding
Aspect: biological process
Evidence codes: IEA electronic annotation

Genes annotated directly (1):
- NAA10 (N-alpha-acetyltransferase 10, NatA catalytic subunit): involved in, IEA
